# SLC35E1

Organism: Homo sapiens
Source: miEAA, miRTarBase mature

microRNAs (56):
- hsa-miR-4793-3p
- hsa-miR-6720-5p
- hsa-miR-6864-3p
- hsa-miR-4482-5p
- hsa-miR-6829-3p
- hsa-miR-504-3p
- hsa-miR-4430
- hsa-miR-6512-3p
- hsa-miR-129-5p
- hsa-miR-6836-3p
- hsa-miR-766-3p
- hsa-miR-8055
- hsa-miR-6849-3p
- hsa-miR-5007-5p
- hsa-miR-508-5p
- hsa-miR-3135b
- hsa-miR-330-3p
- hsa-miR-3672
- hsa-miR-377-5p
- hsa-miR-6086
- hsa-miR-4525
- hsa-miR-4284
- hsa-miR-6073
- hsa-miR-4524a-3p
- hsa-miR-4534
- hsa-miR-3130-5p
- hsa-miR-6778-3p
- hsa-miR-3652
- hsa-miR-3664-5p
- hsa-miR-6741-3p
- hsa-miR-6879-3p
- hsa-miR-122-5p
- hsa-miR-3192-5p
- hsa-miR-1307-3p
- hsa-miR-6794-3p
- hsa-miR-6511b-3p
- hsa-miR-6773-3p
- hsa-miR-6511a-3p
- hsa-miR-3689d
- hsa-miR-4802-5p
- hsa-miR-4293
- hsa-miR-6791-3p
- hsa-miR-4639-3p
- hsa-miR-197-3p
- hsa-miR-5591-3p
- hsa-miR-3065-5p
- hsa-miR-4638-5p
- hsa-miR-1304-3p
- hsa-miR-7703
- hsa-miR-1295b-5p
- hsa-miR-6851-5p
- hsa-miR-5010-5p
- hsa-miR-4797-5p
- hsa-miR-8082
- hsa-miR-1912-3p
- hsa-miR-142-3p
